# P53-HDM2 INTERACTION INHIBITOR MI-773

Organism: Homo sapiens
Source: DGIdb

Targets (4):
- BRAF (B-Raf proto-oncogene, serine/threonine kinase): JAX-CKB
- MDM2 (MDM2 proto-oncogene): JAX-CKB
- NRAS (NRAS proto-oncogene, GTPase): JAX-CKB
- TP53 (tumor protein p53): JAX-CKB
